decreased cochlear hair cell stereocilia number
Mus musculus (genes given as human orthologs), Harmonizome dataset MPO Gene-Phenotype Associations

decreased number (or less than the expected 100 or so) of the nonmotile, actin-filled specialized microvilli (stereocilia) normally arrayed on cochlear inner and outer hair cells (Mammalian Phenotype Ontology, MP_0004523)

Link: http://www.informatics.jax.org/searches/Phat.cgi?id=MP:0004523
Set type: phenotype
Association: gene-phenotype associations from phenotyping studies of knockout mice
Measurement: association by various assays depending on phenotype

Genes (17):
MYO7A, TSHR, EYA1, ESPN, PTPRQ, ATOH1, EPS8L2, CLDN9, TRIOBP, PDZD7, GRXCR1, CDH23, PCDH15, FSCN2, ACTG1, MYO6, WHRN
